Disease: facioscapulohumeral muscular dystrophy 3
Species: Mus musculus
Database: Alliance of Genome Resources disease annotations
Description: A facioscapulohumeral muscular dystrophy characterized by adult onset of proximal muscle weakness affecting the face, neck, scapular muscles, and upper and lower limbs that has material basis in the combination of a homozygous mutation in the LRIF1 gene on chromosome 1p13 and presence of a haplotype on chromosome 4 that is permissive for DUX4 expression.
Identifier: DOID:0060917
Synonyms: facioscapulohumeral muscular dystrophy 3, digenic; facioscapulohumeral muscular dystrophy type 3; FSHD3
Parent terms: is a digenic disease; is a facioscapulohumeral muscular dystrophy
Evidence codes: IEA electronic annotation

Associated genes (1):
- Lrif1 (ligand dependent nuclear receptor interacting factor 1): implicated via orthology, IEA based on LRIF1 (Hsa)
